Gene set: Medication methotrexate 20003 1140869848
Species: Homo sapiens
Database: Enrichr library UK Biobank GWAS v1
Set type: genes mapped to variants associated with a trait
Resource: https://www.ukbiobank.ac.uk/tag/gwas/

Genes (10):
- HLA-DQA1 (major histocompatibility complex, class II, DQ alpha 1)
- HLA-DRB1 (major histocompatibility complex, class II, DR beta 1)
- RING1 (ring finger protein 1)
- TNXB (tenascin XB)
- HLA-C (major histocompatibility complex, class I, C)
- KIFC1 (kinesin family member C1)
- PEBP4 (phosphatidylethanolamine binding protein 4)
- MICA (MHC class I polypeptide-related sequence A)
- IPO8 (importin 8)
- IL12B (interleukin 12B)
